# cellular zinc ion homeostasis

Organism: Homo sapiens
Source: Harmonizome dataset GO Biological Process Annotations
Set type: biological process
Association: gene-biological process associations from curated gene annotations
Measurement: association by literature curation

Any process involved in the maintenance of an internal steady state of zinc ions at the level of a cell. (Gene Ontology, GO_0006882)

Genes (11):
- SLC30A8 (solute carrier family 30 member 8)
- SLC30A5 (solute carrier family 30 member 5)
- SLC30A1 (solute carrier family 30 member 1)
- LCK (LCK proto-oncogene, Src family tyrosine kinase)
- SLC39A13 (solute carrier family 39 member 13)
- SLC39A6 (solute carrier family 39 member 6)
- MT1X (metallothionein 1X)
- SLC39A4 (solute carrier family 39 member 4)
- ATP7B (ATPase copper transporting beta)
- SLC39A14 (solute carrier family 39 member 14)
- MT3 (metallothionein 3)

Link: http://amigo.geneontology.org/amigo/term/GO:0006882
